Organism: Macaca mulatta
Source: Gene Ontology annotations
Aspect: biological process
Evidence codes: IEA electronic annotation

Genes annotated directly: involved in, IEA (7):
CARMIL1, DOCK2, KCNN4, MAPKAPK2, MAPKAPK3, PYCARD, SNX33

GO term: macropinocytosis
An endocytosis process that results in the uptake of liquid material by cells from their external environment by the 'ruffling' of the cell membrane to form heterogeneously sized intracellular vesicles called macropinosomes, which can be up to 5 micrometers in size.
Identifier: GO:0044351
Parent terms: is a pinocytosis
